Organism: Homo sapiens
Source: Enrichr library Rummagene kinases
Set type: gene sets mined from supplementary tables of open-access papers
Resource: https://rummagene.com/

Genes (20):
- ERICH5 (glutamate rich 5)
- MTDH (metadherin)
- RIDA (reactive intermediate imine deaminase A)
- CPQ (carboxypeptidase Q)
- STK3 (serine/threonine kinase 3)
- MATN2 (matrilin 2)
- SDC2 (syndecan 2)
- GDF6 (growth differentiation factor 6)
- VPS13B (vacuolar protein sorting 13 homolog B)
- RPL30 (ribosomal protein L30)
- PTDSS1 (phosphatidylserine synthase 1)
- CFAP418 (cilia and flagella associated protein 418)
- MTERF3 (mitochondrial transcription termination factor 3)
- LAPTM4B (lysosomal protein transmembrane 4 beta)
- POP1 (POP1 ribonuclease P/MRP subunit)
- KCNS2 (potassium voltage-gated channel modifier subfamily S member 2)
- UQCRB (ubiquinol-cytochrome c reductase binding protein)
- OSR2 (odd-skipped related transciption factor 2)
- TSPYL5 (TSPY like 5)
- NIPAL2 (NIPA like domain containing 2)

Gene set: PMC5189935-pmed.1002201.s013.xlsx-HR-HER2- Amplification-8Q22 2 ERBB2
Study: PMC5189935
